Psittacid herpesvirus 1 Amazon parrot/1997: curated Gene Ontology annotations
Source: UniProt-GOA
Evidence codes: ISS sequence or structural similarity

host cell Golgi apparatus (cellular component, GO:0044177)
- UL51 (Tegument protein UL51): located in, ISS
- UL49 (Tegument protein VP22): located in, ISS

host cell Golgi membrane (cellular component, GO:0044178)
- UL11 (Tegument protein UL11): located in, ISS

host cell cytoplasm (cellular component, GO:0030430)
- UL51: located in, ISS
- sORF1 (Tegument protein UL47 homolog): located in, ISS
- UL49: located in, ISS

host cell nucleus (cellular component, GO:0042025)
- UL2 (Uracil-DNA glycosylase): located in, ISS
- sORF1: located in, ISS
- UL49: located in, ISS

host cell plasma membrane (cellular component, GO:0020002)
- UL11: located in, ISS

viral tegument (cellular component, GO:0019033)
- UL11: located in, ISS
- UL51: located in, ISS
- sORF1: located in, ISS
- UL49: located in, ISS

virion membrane (cellular component, GO:0055036)
- UL11: located in, ISS
- US6 (Envelope glycoprotein D): located in, ISS

DNA-templated viral transcription (biological process, GO:0039695)
- ICP4B (Major viral transcription factor ICP4 homolog): involved in, ISS

uracil DNA N-glycosylase activity (molecular function, GO:0004844)
- UL2: enables, ISS
